Fetal nuchal edema
Homo sapiens, Human Phenotype Ontology gene annotations

Nuchal edema is considered present in a fetus at gestational week 14 or more if in the midsagittal plane of the neck, there is subcutaneous edema that produces a characteristic tremor on ballotment of the fetal head. This constitutes the severe end of the spectrum of increased nuchal fold thickness, which is defined as soft-tissue thickening of 6 mm or more, seen in the suboccipitobregmatic view of the fetal head. Nuchal edema may be confined to the neck or it may be generalized, as part of hydrops fetalis.

Identifier: HP:0034250
Parent terms: is a Fetal neck anomaly

Genes with this phenotype in their diseases (1):
- TCF4 (transcription factor 4): Pitt-Hopkins syndrome (OMIM:610954, 1/4)
